Organism: Mus musculus
Source: miEAA, NPInter precursor

microRNAs (3):
- mmu-mir-374b
- mmu-mir-421
- mmu-mir-208b

microRNA set: NONMMUG044359
